Compound: LINOLEIC ACID
Species: Homo sapiens
Database: Probes & Drugs

Targets (31):
- ADORA1 (adenosine A1 receptor): biochemical pActivity 4.19
- AKR1C3 (aldo-keto reductase family 1 member C3): cellular pActivity 6.16
- ALDH1A1 (aldehyde dehydrogenase 1 family member A1): biochemical pActivity 4.75
- ALOX15 (arachidonate 15-lipoxygenase): biochemical pActivity 6.8
- CYP19A1 (cytochrome P450 family 19 subfamily A member 1): biochemical pActivity 4.32
- CYP1A2 (cytochrome P450 family 1 subfamily A member 2): biochemical pActivity 4.87
- CYP3A4 (cytochrome P450 family 3 subfamily A member 4): biochemical pActivity 4.5
- F3 (coagulation factor III, tissue factor): biochemical pActivity 4.39
- F7 (coagulation factor VII): biochemical pActivity 4.39
- FABP3 (fatty acid binding protein 3): biochemical pActivity 6.0; cellular pActivity 5.52
- FABP4 (fatty acid binding protein 4): inhibitor; biochemical pActivity 4.75; cellular pActivity 5.17
- FABP5 (fatty acid binding protein 5): biochemical pActivity 5.66
- FFAR1 (free fatty acid receptor 1): agonist; biochemical pActivity 5.05; cellular pActivity 5.75
- FFAR4 (free fatty acid receptor 4): agonist; biochemical pActivity 5.89; cellular pActivity 6.5
- GNA15 (G protein subunit alpha 15): cellular pActivity 5.0
- HNF4A (hepatocyte nuclear factor 4 alpha): agonist
- HPGD (15-hydroxyprostaglandin dehydrogenase): biochemical pActivity 5.05
- HSD17B10 (hydroxysteroid 17-beta dehydrogenase 10): biochemical pActivity 4.4
- KCNB1 (potassium voltage-gated channel subfamily B member 1): blocker, activator; biochemical pActivity 5.35
- KCNK10 (potassium two pore domain channel subfamily K member 10): activator
- LMNA (lamin A/C): biochemical pActivity 6.75
- NR4A2 (nuclear receptor subfamily 4 group A member 2): biochemical pActivity 4.3
- OLR1 (oxidized low density lipoprotein receptor 1): biochemical pActivity 4.96
- PPARA (peroxisome proliferator activated receptor alpha): biochemical pActivity 5.96
- PPARD (peroxisome proliferator activated receptor delta): biochemical pActivity 5.0
- PPARG (peroxisome proliferator activated receptor gamma): agonist; biochemical pActivity 5.3
- PTGS1 (prostaglandin-endoperoxide synthase 1): biochemical pActivity 4.89
- PTGS2 (prostaglandin-endoperoxide synthase 2): biochemical pActivity 4.03
- SIRT6 (sirtuin 6): biochemical pActivity 4.0
- TRPM8 (transient receptor potential cation channel subfamily M member 8): blocker
- TSHR (thyroid stimulating hormone receptor): biochemical pActivity 4.5
